# GOBP_RESPONSE_TO_METAL_ION

Organism: Mus musculus
Source: MSigDB 2026.2.Mm, GO biological process

response to metal ion

Members (381):
Trpc3, Mcoln1, Nfatc1, Rasal1, Cyp1a1, Nfatc4, Gipr, Otc, Ppp1ca, Fosb, Ect2, Ryr2, Trpv6, Cyp2a5, Cyp51, Apobec1, Sod1, Hsd17b1, Ggh, Endog, Gnrh1, Dpep1, Atp7a, Cebpa, Kcnq2,
Dusp1, Cyp27b1, Dlg2, Anxa11, Cybrd1, Sord, Ncstn, Gabrg2, Syt3, Slc25a12, Creb1, Lta4h, Cpne2, Abcc8, Nrxn1, Syt1, Ddx19a, Cps1, Itpkc, Sucnr1, Cer1, Glra2, Clic4, Slc6a3, Cdk1,
Abcc6, Lcat, Edn1, Glud1, Pla2g4a, Slc30a2, Prkn, Homer1, Plcg2, Tigar, Hmgcs2, Mecp2, Hsp90b1, Add1, Hif1a, Bnip3, Nfatc2, Itpkb, Crp, Uros, Ncam1, Dnmt3a, Sod2, Cpa1, Kcna1,
Casp3, Pth, Adcy8, Tnnt2, Khk, Gpr39, Grin2a, Egfr, Ryr3, Guca1a, Cyp1a2, Mapt, Pcdh15, Alox5ap, Adgrv1, Xdh, Cpne9, Calml3, Glra3, Abcc9, Loxl2, Tfr2, Ube2d2b, Spag16, Carf,
Htt, Stim1, Gsn, Mt4, Ahcyl1, Calr, Slc39a8, Eif2s1, Gphn, Aco1, Fbp1, Nfe2l2, Pam, Kcnip3, Mttp, Rasgrp2, Cpox, Casp9, Abat, Mt3, Vps54, Jund, Crhbp, Atp12a, Slc30a10,
P2rx4, Sox2, Cd14, Junb, Cdh1, Cpne3, Cpne6, Micu1, Lcn2, Penk, Serpinf1, Adamts13, Entpd6, Mtf1, Foxa2, Aqp2, Cnga3, Pkd2, Nek7, Thbs1, Aldob, Smdt1, Lonp1, Sec31a, Prnd,
Cfh, Casp6, Capn3, Asph, Pdx1, Fabp4, Kmt2a, Car2, Adcy1, Mt2, Hesx1, Mt1, Slc25a23, Gabrb3, Eef2k, Mylk, Gclc, Tcirg1, Alas1, Slc13a2, Sod3, Txnip, P2rx5, Id2, Drd2,
Anxa5, Fos, Plscr1, Inhbb, Trpc1, Impa2, Prkaa2, Kit, Braf, Jun, Nfe2l1, Slc25a24, Ireb2, Park7, Serpina1b, Atf4, Dpys, Hsf1, Serpina1e, B2m, Cpne5, Stk39, Kcnj10, Ccnb1, Alad,
Hmox1, mt-Cytb, Prnp, Haao, Gss, Nfatc3, Micu2, Slc13a5, Ass1, Casr, mt-Co1, Hamp, Abcc2, Setd2, Cacna1g, Adam9, Lck, Mapk8, Smpd3, Ep300, Enpp1, Cutal, Hnrnpd, A3galt2, Atg5,
Hpca, Trf, Aqp1, Mdm2, Bcl2, Camk2b, Lct, Anxa7, Gpi1, Cav1, Slc30a8, Calm3, Bsg, Shh, Tnnc1, Aanat, Kcnb1, Cpne8, Bace1, Calm1, D2hgdh, Mnat1, Kcnmb1, Atp13a2, Ppp3ca,
Cyp2r1, Akap5, Bmp6, Kcnmb2, Lcn6, Micu3, Slc30a1, Mef2a, Hcn1, Rasa4, Fn1, Itpka, Armh4, Nlgn1, Cat, Prkaa1, Neurod2, Crip1, Ank3, Kcnc1, Star, Fga, Il1a, Cybb, Atp7b,
Pgam2, Ppp2cb, Slc30a3, Ucp2, Glra1, Sumo1, Cp, Wnk1, Lrrk2, Kcnh1, Fgg, Slc26a5, Hvcn1, Pdcd6, Gdi1, Ttn, Slc30a5, Tspo, Slc25a39, Gatm, Abcb6, Slc1a1, Krt10, Kcnmb4, Atp1a2,
Calm2, Slfn14, S100a16, Gsk3b, Wnt5a, P2rx7, Cdkn1b, Itpr3, Becn1, Atp1a3, Trpm2, Grxcr1, Tfrc, Akt1, Kcnmb3, Chp2, Slc30a4, Cuta, Cpne7, Pcna, Smpd1, Tuba1a, Iqgap1, Npc1, Mapk9,
Myog, Ppif, Serpina1a, Hfe, Atf1, Slc11a2, Pef1, Tfap2a, Snca, Slc41a1, Slc12a2, Hnrnpa1, Mef2c, Pde1c, Fgb, Acer1, Lce1d, Pparg, Gstk1, Hamp2, Amelx, Fxn, Cpne1, Serpina1d, Kcnma1,
Plcd1, Slc11a1, Cacng2, Tert, Ryr1, Tat, Slc25a13, Tlr9, Kcnk3, Cpne4, Kcnq3, Allc, Daxx, Ccnd1, Got1, Adcy7, App, Slc34a1, Ppp5c, Dlg4, Scn5a, Fas, Nptx1, Cldn1, Pln,
Lgmn, Hspa8, Alox15, Gsk3a, Kcnj1, Muc2

Exact source: GO:0010038
